sarcoplasmic reticulum calcium ion transport
Homo sapiens, miEAA, miRPathDB GO Biological process mature

microRNAs (2):
hsa-miR-196b-5p, hsa-miR-1246
